Kinase: STK16 (serine/threonine kinase 16)
Species: Homo sapiens
Database: KEA3, STRING library
Content: functional partners from STRING

Associated proteins (459):
A1BG-AS1, AAK1, ABCF2, ABITRAM, ACIN1, ACP1, ACSL3, ACSL4, AFG3L2, AFP, AHSA1, AHSA2P, AK1, AK5, ALB, ALDH16A1, ALDH1A1, ALDH1A2, ALDH1A3, ALDH1B1, ALDH1L1, ALDH1L2, ALDH2, ALDH3A1, ALDH3A2,
ALDH3B1, ALDH3B2, ALDH4A1, ALDH5A1, ALDH7A1, ALDH8A1, ALDH9A1, AP2M1, AQR, ARFGEF1, ARFGEF2, ARFRP1, ARHGAP1, ARHGAP17, ARHGAP44, ARHGAP45, ARHGDIG, ARL1, ARL10, ARL13B, ARL16, ARL4A, ARL8A, ASB9, ATG4B,
AURKA, AURKB, AURKC, BAIAP2L1, BANF2, BBS10, BCAS3, BLTP3A, BMP2K, CAMK1, CAMK1D, CAMK1G, CAMK2G, CAVIN2, CCNC, CCT5, CDC42, CDK1, CDK10, CDK18, CDK19, CDK2, CDK3, CDK4, CDK5,
CDK5R1, CDK8, CDKL1, CDKL4, CENPA, CERKL, CFL1, CHTF8, CIB2, CLIC1, CLK3, CNIH1, CNNM1, CNNM2, CNNM3, CNNM4, CNP, COL2A1, CPLANE2, CPVL, CSK, CSKMT, CSNK1D, CSNK1E, CSNK1G1,
CSNK1G2, CSNK1G3, CTSA, CYP2E1, CYP7A1, DAPK2, DAPK3, DCK, DDX27, DENND11, DENR, DHX40, DRG1, DRG2, DUSP16, DUSP22, DUSP8, DUSP9, DYRK2, EDF1, EDRF1, EIF1AX, EIF2S2, ELK1, ELOVL5,
ENAH, FAAH, FAAH2, FABP1, FADS2, FGF12, FKBP8, FLG, FOXA2, FXR1, G6PC1, GAN, GATA5, GCK, GDI2, GET4, GFM1, GOLGB1, GOLPH3, GOLPH3L, GSK3B, GTSE1, H1-0, H1-1, H1-10,
H1-2, H1-3, H1-4, H1-5, H1-6, H1-8, H2AB1, H2AB2, H2AB3, H2AC1, H2AC11, H2AC12, H2AC13, H2AC14, H2AC15, H2AC16, H2AC17, H2AC18, H2AC20, H2AC21, H2AC25, H2AC4, H2AC6, H2AC7, H2AC8,
H2AJ, H2AX, H2AZ2, H3-3A, H3-3B, H3-4, H3-5, H3-7, H3C1, H3C10, H3C11, H3C12, H3C13, H3C14, H3C15, H3C2, H3C3, H3C4, H3C6, H3C7, H3C8, HABP2, HEATR1, HFE, HNF1A,
HNF4A, HP1BP3, HPCAL1, HPCAL4, HRAS, IGHV4-38-2, INF2, INO80, INO80D, INS, IP6K1, IP6K3, IQGAP1, IRAK4, KCTD17, KRAS, LARGE2, LCAT, LCT, LDHAL6A, LDHAL6B, LDHC, LDLRAD4, LIPG, LMAN1,
MACIR, MACROH2A1, MACROH2A2, MAL, MAL2, MAP2K1, MAP2K2, MAP2K3, MAP2K5, MAP2K6, MAPK1, MAPK10, MAPK11, MAPK12, MAPK13, MAPK14, MAPK3, MAPK8, MAPKAPK2, MAPKAPK3, MBP, MED23, MELK, MELTF, MICU1,
MIIP, MOS, MRPL18, MRPL44, MRPS10, MRPS25, MTFMT, MYLK4, N4BP2, N4BP2L1, N4BP2L2, NAGK, NCALD, NCCRP1, NEK2, NIM1K, NPPC, NR0B2, NR1H4, NRAS, NRGN, NRK, NUAK2, ONECUT1, OR1G1,
OXR1, PACC1, PAH, PAICS, PAK1IP1, PAPSS1, PCBD1, PDIK1L, PDLIM4, PEPD, PER3, PHKG1, PHKG2, PI4KB, PIK3R1, PIM1, PIM2, PIM3, PIP4K2C, PITPNA, PKLR, PNCK, PPAN, PPME1, PPP1R13B,
PPTC7, PRDX1, PRDX2, PRDX3, PRDX4, PRH1, PRH2, PRKACG, PSKH1, PSKH2, PTGES2, QRSL1, RAB12, RAB23, RAC1, RAC2, RAC3, RAD18, RANBP1, RANGAP1, RBM43, RDH11, RDH12, RDH13, RDH14,
RERE, RET, REV1, RFWD3, RHOA, RHOB, RHOBTB1, RHOBTB2, RHOBTB3, RHOC, RHOD, RHOF, RHOG, RHOH, RHOJ, RHOQ, RHOU, RHOV, RIOK1, RND1, RND2, RND3, RPS6KB1, RPS6KB2, RRAS,
RRAS2, RUFY3, RUNX1, RUNX2, RUNX3, S100A11, S100A12, S100A8, S100A9, SART1, SBK2, SCLY, SCPEP1, SERPINA1, SERPINE1, SF3A2, SF3B3, SH3GL2, SH3GL3, SIX1, SLC10A1, SLC10A2, SLC35D1, SLC35D2, SLCO1A2,
SLN, SMAD3, SMAD4, SNRK, SNRPA1, SNRPD3, SNU13, SPG7, SPHK1, SPHK2, SRC, SRR, SRXN1, ST3GAL4, STIP1, STK10, STK17B, STK24, STK25, STK26, STK32A, STK32C, STK33, STX1A, STX1B,
SUGT1, SYNJ2, TBCE, TBL3, TEN1-CDK3, TK1, TM9SF2, TM9SF4, TMEM208, TPI1, TSR1, TSSK1B, TSSK3, TSSK4, TSSK6, TTC12, TTC28, TTC31, TTR, TWF2, UGT2B7, ULK3, UTP15, VEGFA, VPS53,
VPS54, VRK1, VRK2, VRK3, VWA1, WDR26, WDR4, WDR43, WDR44, WDR75, WDR82, XPNPEP1, XPNPEP2, XPNPEP3, ZC3H12D, ZDHHC1, ZDHHC11, ZDHHC11B, ZDHHC12, ZDHHC13, ZDHHC14, ZDHHC17, ZDHHC18, ZDHHC19, ZDHHC21,
ZDHHC22, ZDHHC23, ZDHHC24, ZDHHC3, ZDHHC5, ZDHHC6, ZDHHC7, ZDHHC8, ZDHHC9
